Organism: Homo sapiens
Source: KEA3, PIPs library
Content: binding partners predicted by PIPs

Interacting proteins (66):
- RASA1 (RAS p21 protein activator 1)
- BTK (Bruton tyrosine kinase)
- FGG (fibrinogen gamma chain)
- NTRK2 (neurotrophic receptor tyrosine kinase 2)
- PTK7 (protein tyrosine kinase 7 (inactive))
- SH2D2A (SH2 domain containing 2A)
- SHC1 (SHC adaptor protein 1)
- PLCG2 (phospholipase C gamma 2)
- BLNK (B cell linker)
- CRK (CRK proto-oncogene, adaptor protein)
- EPHA5 (EPH receptor A5)
- INSR (insulin receptor)
- SHC2 (SHC adaptor protein 2)
- CBL (Cbl proto-oncogene)
- FRK (fyn related Src family tyrosine kinase)
- TESK1 (testis associated actin remodelling kinase 1)
- PTK2B (protein tyrosine kinase 2 beta)
- FGR (FGR proto-oncogene, Src family tyrosine kinase)
- HCK (HCK proto-oncogene, Src family tyrosine kinase)
- YES1 (YES proto-oncogene 1, Src family tyrosine kinase)
- KLK3 (kallikrein related peptidase 3)
- PTPN11 (protein tyrosine phosphatase non-receptor type 11)
- ITK (IL2 inducible T cell kinase)
- STAT6 (signal transducer and activator of transcription 6)
- EPHA3 (EPH receptor A3)
- FYN (FYN proto-oncogene, Src family tyrosine kinase)
- SOCS3 (suppressor of cytokine signaling 3)
- TGFBR1 (transforming growth factor beta receptor 1)
- FLT4 (fms related receptor tyrosine kinase 4)
- SYK (spleen associated tyrosine kinase)
- NCK2 (NCK adaptor protein 2)
- STAT5A (signal transducer and activator of transcription 5A)
- FGB (fibrinogen beta chain)
- ZAP70 (zeta chain of T cell receptor associated protein kinase 70)
- LATS1 (large tumor suppressor kinase 1)
- PRKCG (protein kinase C gamma)
- CDC25A (cell division cycle 25A)
- GRAP2 (GRB2 related adaptor protein 2)
- RAF1 (Raf-1 proto-oncogene, serine/threonine kinase)
- CDC23 (cell division cycle 23)
- TYK2 (tyrosine kinase 2)
- SRC (SRC proto-oncogene, non-receptor tyrosine kinase)
- PTPN6 (protein tyrosine phosphatase non-receptor type 6)
- BMX (BMX non-receptor tyrosine kinase)
- TEC (tec protein tyrosine kinase)
- PSMC2 (proteasome 26S subunit, ATPase 2)
- ABL1 (ABL proto-oncogene 1, non-receptor tyrosine kinase)
- CSF1R (colony stimulating factor 1 receptor)
- INSL3 (insulin like 3)
- PTK6 (protein tyrosine kinase 6)
- JAK2 (Janus kinase 2)
- LYN (LYN proto-oncogene, Src family tyrosine kinase)
- GRB2 (growth factor receptor bound protein 2)
- NTRK1 (neurotrophic receptor tyrosine kinase 1)
- SH2B3 (SH2B adaptor protein 3)
- TNK2 (tyrosine kinase non receptor 2)
- CRKL (CRK like proto-oncogene, adaptor protein)
- TXK (TXK tyrosine kinase)
- JAK1 (Janus kinase 1)
- NCK1 (NCK adaptor protein 1)
- SH3BP2 (SH3 domain binding protein 2)
- VAV1 (vav guanine nucleotide exchange factor 1)
- LCK (LCK proto-oncogene, Src family tyrosine kinase)
- CSK (C-terminal Src kinase)
- VAV2 (vav guanine nucleotide exchange factor 2)
- FER (FER tyrosine kinase)

Kinase: MATK (megakaryocyte-associated tyrosine kinase)
